Cerebellar hypoplasia
Homo sapiens, Enrichr library Rare Diseases GeneRIF Gene Lists

Set type: genes associated with a disease
Resource: https://www.ncbi.nlm.nih.gov/gene/about-generif

Genes (66):
ABCB7 AHI1 ALG3 ARX ASPM ATAD3A ATAD3B ATAD3C BRF1 CASK CDK5 CEP290 CEP55 COL4A1 COQ4 CPLANE1 CREBBP CWF19L1 EMX2 EN2 ERCC5 ERMARD EXOSC3 EXOSC8 FKTN
GRM1 ITGB1 ITPR1 KCNC3 NEUROD1 OPHN1 PAFAH1B1 PI4KA PIGG PITX2 PMM2 POLA1 POLR3B POMT1 POMT2 RARS2 RELN RGS6 RNF113A ROCK1 RPL10 RTEL1 SHH SLC25A46 SLC33A1
SRD5A3 TBC1D23 TBX2 TERT TINF2 TRAPPC9 TSEN54 TUBA1A TUBB2B VLDLR VRK1 WDR62 WDR73 WDR81 ZBTB18 ZIC1
